abdominal lesC neuron
Drosophila melanogaster, Alliance of Genome Resources curated wild-type expression

Sensory neuron of abdominal lateral trichoid sensillum lh1. It fasciculates with the intersegmental nerve (Campos-Ortega and Hartenstein, 1997). It develops from a common precursor with the abdominal istd (ltd) neuron (Veling et al., 2019).

Identifier: FBbt:00002369
Parent terms: is a lesC neuron; is a larval abdominal intersegmental nerve neuron; is a sensory neuron of trichoid sensillum; is a larval abdominal nerve sensory neuron; is a abdominal sensory neuron

Genes expressed here (1):
- Oseg2 (Outer segment 2): (larval stage, in situ reporter) PMID:15137945
